peptidyl-serine phosphorylation
Escherichia coli K-12, Gene Ontology annotations

The phosphorylation of peptidyl-serine to form peptidyl-O-phospho-L-serine.

Identifier: GO:0018105
Parent terms: is a protein phosphorylation
Child terms with annotated genes: peptidyl-serine autophosphorylation (2)
Aspect: biological process
Evidence codes: IDA direct assay

Genes annotated directly (1):
- aceK (isocitrate dehydrogenase kinase/phosphatase): involved in, IDA PMID:3112144

Further genes annotated to more specific terms (2):
- hflX (ribosome rescue factor HflX)
- hipA (serine/threonine-protein kinase toxin HipA)
